Organism: Sus scrofa
Source: Gene Ontology annotations
Aspect: biological process
Evidence codes: IEA electronic annotation

Genes annotated directly: involved in, IEA (5):
BLM, GEN1, RMI1, RMI2, TOP3A

Further genes annotated to more specific terms (3):
- EME1 (essential meiotic structure-specific endonuclease 1)
- MUS81 (MUS81 structure-specific endonuclease subunit)
- XRCC3 (X-ray repair cross complementing 3)

GO term: resolution of DNA recombination intermediates
The cleavage and rejoining of intermediates, such as Holliday junctions, formed during DNA recombination to produce two intact molecules in which genetic material has been exchanged.
Identifier: GO:0071139
Synonyms: resolution of recombination intermediates
Parent terms: is a DNA metabolic process; part of DNA recombination
Child terms with annotated genes: resolution of mitotic recombination intermediates (4)
